Curated Gene Ontology annotations of one organism
Evidence codes: EXP inferred from experiment; IMP mutant phenotype; ISS sequence or structural similarity

response to desiccation (biological process, GO:0009269)
- CAHS 94205 (Cytosolic-abundant heat soluble protein 94205): involved in, IMP PMID:28306513
- CAHS 94063 (Cytosolic-abundant heat soluble protein 94063): involved in, IMP PMID:28306513
- CAHS 86272 (Cytosolic-abundant heat soluble protein 86272): involved in, IMP PMID:28306513
- BV898_03429 (Group 3 late-embryogenesis abundant protein, mitochondrial): involved in, IMP PMID:28306513
- CAHS 77580 (Cytosolic-abundant heat soluble protein 77580): involved in, IMP PMID:28306513
- CAHS 77611 (Cytosolic-abundant heat soluble protein 77611): involved in, IMP PMID:28306513

4-alpha-hydroxytetrahydrobiopterin dehydratase activity (molecular function, GO:0008124)
- Pcd (Probable pterin-4-alpha-carbinolamine dehydratase): enables, ISS

Golgi apparatus (cellular component, GO:0005794)
- BV898_16618 (Putative acyl-CoA-binding protein): located in, ISS

cytoplasm (cellular component, GO:0005737)
- BV898_14348 (Cytotardin): located in, EXP PMID:26840051
- Pcd: located in, ISS

endoplasmic reticulum (cellular component, GO:0005783)
- BV898_16618: located in, ISS

mitochondrion (cellular component, GO:0005739)
- BV898_03429: located in, ISS

nucleus (cellular component, GO:0005634)
- BV898_04913 (Lamin-1): located in, EXP PMID:26840051
- Pcd: located in, ISS

Organism: Hypsibius exemplaris
